BL6754 (PHF8)
Homo sapiens, Harmonizome dataset NURSA Protein Complexes

Set type: protein complex
Association: protein-protein complex associations by identification of protein in complex recovered using IP-MS
Measurement: protein complex by immuno-precipitation followed by mass spectrometry

Genes (260):
ACTG1, ACTG2, ACTL6A, ADAM22, AGFG2, AHSA1, AIP, AKAP8, ALDOA, AMBRA1, ANKRD28, ANKRD30A, ANLN, ANXA1, ANXA2, API5, ARFGAP2, ARHGAP1, ARHGEF2, ASCC1, ATG3, B4GALT4, BCAS2, CACYBP, CAND1,
CCAR2, CCT2, CCT3, CCT4, CCT5, CCT8, CDK3, CHD8, CKAP5, CLASP1, CLASP2, CNN2, CNOT1, CNOT7, CNOT9, COPB1, CPSF6, CSE1L, CTNND1, DCD, DDX17, DDX39A, DDX3X, DDX3Y, DDX43,
DDX46, DDX5, DIAPH1, DNAJA1, DNAJA2, DNM2, DOCK7, DSP, DYM, DYNC1H1, DYNC1LI1, EEF1A1, EEF1A2, EEF1D, EHD4, EIF2S1, EIF4A1, EIF4A2, EIF4A3, ELAVL1, ELOC, ENO1, EPPK1, FAF1, FASN,
FASTKD4, FEN1, FHL3, GAPDH, GATAD2B, GCN1, GPI, GTF2I, GTF2IRD2B, GTF3C5, H2AC7, HAPLN4, HCFC1, HDAC1, HELLS, HLTF, HNRNPA1, HNRNPC, HNRNPD, HNRNPF, HNRNPH1, HNRNPK, HNRNPM, HNRNPR, HNRNPU,
HSP90AA1, HSP90AB1, HSPA1B, HSPA1L, HSPA2, HSPA5, HSPA6, HSPA8, HSPB1, HSPBP1, HSPD1, HYOU1, IBTK, INO80E, INTS1, IPO5, IQGAP1, ISY1, KDM1A, KIAA2013, KIF11, KIF22, KIF23, KIFC1, KLHL26,
KNSTRN, KPNB1, LAS1L, LDHA, LDHB, LMNA, LOC100130283, MAD1L1, MATR3, MCM2, MCM4, MRGBP, MRPL22, MSH2, MSH6, MTA2, MTREX, MYH9, NAB1, NAT10, NBN, NCBP1, NDRG1, NIBAN2, NOLC1,
NONO, NUCLEOLIN, NUDC, NUMA1, OXSR1, PABPC4, PABPN1, PARP1, PATL1, PCBP1, PCBP2, PCBP3, PCMTD1, PDCD6IP, PDS5A, PFKP, PHF8, PHKG2, PIAS1, PLOD1, POLDIP3, POLR1C, PRDX1, PRKDC, PSME3,
PTBP1, PUF60, QKI, RAB33B, RACGAP1, RAD50, RANGAP1, RASGRP3, RAVER1, RBBP4, RBBP7, RBM26, RBM27, RFC2, RFC3, RFC4, RIF1, RILPL1, RPA1, RPA2, RPL13, RPL7, RPL8, RPLP0, RPRD2,
RPS3A, RPS4Y1, RRM2, RUVBL1, RUVBL2, RXRB, SAR1A, SCAF8, SEPTIN2, SEPTIN9, SF3B1, SFXN3, SKIC2, SMARCA4, SMARCC2, SMC1A, SMC2, SMC3, SMC4, SNRNP200, SNRPA, SNRPA1, SNRPD3, SNX8, SYNCRIP,
TARDBP, TLN1, TOP2A, TPX2, TRIM21, TRIM28, TRIM29, TRIP13, TTK, TUBA1C, TUBA3E, TUBA4A, TUBAL3, TUBB, TUBB2A, TUBB3, TUBB4B, TUBB6, TUBB7P, TXN, U2AF1, UBA52, UBR5, UMPS, VIM,
WDR82, WIZ, WRNIP1, XPNPEP1, XPO1, XRCC6, YWHAB, YWHAZ, ZFC3H1, ZNF148
